microRNA set: GO0019903 protein phosphatase binding
Species: Homo sapiens
Database: miEAA, miRWalk GO mature

microRNAs (104):
- hsa-let-7a-5p
- hsa-let-7b-5p
- hsa-miR-1-3p
- hsa-miR-100-5p
- hsa-miR-103a-3p
- hsa-miR-106b-5p
- hsa-miR-10a-5p
- hsa-miR-1180-3p
- hsa-miR-1226-3p
- hsa-miR-1227-3p
- hsa-miR-1229-3p
- hsa-miR-124-3p
- hsa-miR-125a-5p
- hsa-miR-125b-5p
- hsa-miR-1260b
- hsa-miR-128-3p
- hsa-miR-1296-5p
- hsa-miR-1301-3p
- hsa-miR-130b-3p
- hsa-miR-132-3p
- hsa-miR-133a-3p
- hsa-miR-133b
- hsa-miR-138-5p
- hsa-miR-140-5p
- hsa-miR-145-5p
- hsa-miR-146a-5p
- hsa-miR-148a-3p
- hsa-miR-155-5p
- hsa-miR-15a-5p
- hsa-miR-16-5p
- hsa-miR-181a-5p
- hsa-miR-183-5p
- hsa-miR-186-5p
- hsa-miR-18a-5p
- hsa-miR-190a-5p
- hsa-miR-192-5p
- hsa-miR-193b-3p
- hsa-miR-194-5p
- hsa-miR-196a-5p
- hsa-miR-196b-5p
- hsa-miR-199a-5p
- hsa-miR-199b-5p
- hsa-miR-19b-3p
- hsa-miR-200a-3p
- hsa-miR-204-5p
- hsa-miR-205-5p
- hsa-miR-20a-5p
- hsa-miR-21-5p
- hsa-miR-211-5p
- hsa-miR-214-3p
- hsa-miR-215-5p
- hsa-miR-218-5p
- hsa-miR-221-3p
- hsa-miR-222-3p
- hsa-miR-223-3p
- hsa-miR-23b-3p
- hsa-miR-24-3p
- hsa-miR-25-3p
- hsa-miR-26b-3p
- hsa-miR-26b-5p
- hsa-miR-27a-3p
- hsa-miR-27b-5p
- hsa-miR-296-3p
- hsa-miR-296-5p
- hsa-miR-29a-3p
- hsa-miR-29b-3p
- hsa-miR-29c-3p
- hsa-miR-301b-3p
- hsa-miR-30a-5p
- hsa-miR-30c-2-3p
- hsa-miR-30c-5p
- hsa-miR-32-5p
- hsa-miR-324-3p
- hsa-miR-324-5p
- hsa-miR-326
- hsa-miR-330-5p
- hsa-miR-331-3p
- hsa-miR-335-5p
- hsa-miR-34a-5p
- hsa-miR-361-3p
- hsa-miR-361-5p
- hsa-miR-375-3p
- hsa-miR-376a-3p
- hsa-miR-378a-3p
- hsa-miR-421
- hsa-miR-433-3p
- hsa-miR-484
- hsa-miR-532-3p
- hsa-miR-542-5p
- hsa-miR-548d-3p
- hsa-miR-559
- hsa-miR-615-3p
- hsa-miR-7-5p
- hsa-miR-744-5p
- hsa-miR-766-3p
- hsa-miR-769-3p
- hsa-miR-877-5p
- hsa-miR-9-5p
- hsa-miR-92a-3p
- hsa-miR-92b-3p
- hsa-miR-93-3p
- hsa-miR-93-5p
- hsa-miR-935
- hsa-miR-98-5p
